Ciliated cell, Bronchus
Homo sapiens, CellMarker 2.0

Cell Ontology: CL:0000064
Papers: Molecular subtyping reveals immune alterations associated with progression of bronchial premalignant lesions. Nature communications 2019 (PMID 31015447)
Tissue: Bronchus
Condition: normal

Marker genes (2):
- TUB1A1: experiment (PMID 31015447)
- FOXJ1 (forkhead box J1): experiment (PMID 31015447)
